Organism: Homo sapiens
Source: Enrichr library ENCODE and ChEA Consensus TFs from ChIP-X
Set type: target genes near binding peaks of a transcription factor in ChIP experiments

Genes (559):
PER1 UBN1 COPS3 SAPCD2 SENP2 ATP6V0A1 HLA-L TOP2B LRTOMT CNOT3 AZIN1 DYRK2 XRCC1 PSMB8 BTN2A1 OSBP SMC1A TSPYL2 GOLGB1 GTF2IRD2B DERL2 HAPSTR1 CCDC148 UBB RAP2B
MIR22HG PQBP1 TULP3 GSK3B CDK19 ANXA6 RAP2A PIP4P1 MXD1 NFYB GBF1 COPZ1 CPLANE2 SMARCD2 SERTAD1 CHP1 TPP2 GPR150 STAG3L4 KCTD9 GPCPD1 KDSR CABIN1 RNF26 PPP1R15A
CDC14B HAUS2 ZNF721 CNPY3 LINC00265 ARNT ATP5MC1 MAPRE3 PPM1B ELMOD2 PRDM10-DT H1-10-AS1 LOC344967 DYRK1B BTN3A1 IQCH NUP98 DHODH CEP120 MIR4442 DLD ZNF490 NDUFV3 KCNAB2 RAB4B-EGLN2
ECSIT DSE MIB2 SEPTIN7P2 KLHL24 TSEN34 ARID4A NICN1 CYP46A1 LOC285074 ZNF92 MTHFD2 DDX60L GLYR1 PMS2P1 SPAG7 MIR3153 RIBC1 MYBPC2 CCDC34 MVD UCP2 CETN4P CAMTA1 PSMD3
RHBDD2 RNF44 AKAP8 AP1S2 TBCCD1 STOML2 MTMR12 ZNF574 RNF103-CHMP3 ACTMAP NUBPL UBP1 RSAD1 GOT1 FOSB GATAD2A PTP4A1 ACTL6A HNRNPA3 NXPH4 MTPAP DDX41 COQ10A SELENOK QTRT2
EPM2AIP1 CELSR3 SF3B5 COMMD1 CNOT1 COQ7 PDCL GTPBP1 SOX4 RBPJ JUNB NUP62CL TENT5B KMT5C TCERG1 NUDT2 DACT3 AHI1-DT APOC1P1 AIMP2 DNAJB1 PNRC1 TEAD3 MAN2A1 FBXO24
MPV17L2 HSF4 GLA PHOSPHO2 HLA-E INTS3 HLA-DPB2 LOC100129518 PDXP SIK3 BBS12 SLC2A12 RNF169 CENPU TAF4B CCDC13 CFAP210 SPG11 ZCCHC2 DPCD TMEM53 PPP6R3 PIK3IP1 TP53INP1 RAB4B
ARMC1 FAM8A1 MIR2110 NPC2 MOSPD3 TFCP2 CCNB1 PHF1 FBXO34 TOR2A PRUNE1 COX14 RBM14-RBM4 EIF2AK3 PI4K2A RPS6KA5 APOC1 SPATA7 TUBA1A CCNG2 NFKB2 SINHCAF LRCH4 ARMH1 YWHAQ
FDFT1 DIP2A ARRDC3 HNRNPUL2-BSCL2 IMMT BTG1 TADA2B PDIA4 MYCBP2 TICRR EML2 COMMD7 ZNF70 MAP2K1 FABP5P3 GMNC ADORA2A MYC CCND1 ACAT2 TPP1 PDE4A SIK1 SEC23B NPLOC4
TOB1 IMMP1L B2M NGDN SCD FLJ45079 CD72 CDKN2D MIDN VPS26B CKS2 ASF1B LOC653712 GTF2IRD2 CPD SHBG BTN2A2 SLC43A2 VPS53 PLEKHH3 MCM10 CTU1 ZFAND6 LOC400548 ADAM9
AGFG2 OTUD5 ZNF8 HAGH CD74 ZNF791 ANGPTL7 SDF2L1 HMG20B TRMT1L TTC9C PPP2R5D EVI5L RBM42 MINDY1 DNAAF6 KLF9 SRF SPRING1 LRRC57 PMS2P4 DENND4A ATRX TSPYL1 TSPO
EML6 NHP2 GTF2I LRRC73 TIMM17B RMND5A PIK3R3 WIPF2 CCND2 CRELD1 CCT7 SLC25A38 CDK4 ANKZF1 SELENOS TPST1 SORT1 PHOSPHO2-KLHL23 LOC100507217 THADA ZER1 KAT6B RHEB EBAG9 RFX5
DCAF11 LIN52 MAGT1 FXR2 DNAJB11 SON EXD1 GPR3 RAB40C S100PBP PLK4 PGAP2 UBC PKP4 PHYHIP CCDC191 KIF24 IP6K2 IGF2R UBE2N HLA-DRB5 MIS12 CENPK RUVBL1 CBX6
MAP3K14 ENTPD3-AS1 AP1S1 PJA2 PIGG EMC9 KCNQ1OT1 TCAIM DDX3X PTMS TYK2 PILRB RALA EMC2 ENSA SNRNP40 HSF2 BRWD1 DUSP3 RBM23 SLC30A5 MLH1 GADD45G GNA12 PRR11
SELENOH RCL1 AURKB YARS1 SWT1 PRADC1 HSD17B12 KANSL3 TRAPPC6A PNRC2 SS18L2 EHD4 MAP3K3 GPR153 HOMEZ BBIP1 MEG3 ZFAND4 TMEM231 PLCXD2 ZC3H7A BTN3A3 APTX NPHP4 REV3L
DCAF5 ATP1A1 SLC2A8 SNRPA CIT PMS2 ATOSA SKA2 POU3F2 GADD45A BLOC1S3 BTN2A3P TEKT1 AKAP13 PDCD4 APOOL NEK10 HIGD1A MTURN SMARCD1 NASP AMD1 GOLPH3L TNFAIP8 MRPS30
BPNT1 GART POLD2 ISCA2 CFAP184 UBALD2 TM9SF2 DDB2 ZCCHC17 E2F1 SRSF3 PRDM10 OSTF1 METTL13 FAM111A HNRNPA1P10 HAUS5 DDX6 RUMY4 USP2 PITPNA TCTN3 PIM2 FLJ13224 KDM4A
PSMA3-AS1 MBNL2 HIBADH AAGAB MORF4L2 SHOC2 CEBPB CDCA2 VPS26C MED25 HSPA14 NRARP RAB6A DOHH KANSL2 E2F6 HMGN3 TSPYL4 MARK3 TAOK2 CCDC186 ZNF526 PPM1D ZNF555 XBP1
RNFT2 CDNF PANK1 HNRNPUL2 ESCO1 KPNB1 WDR81 INTS10 ZNF365 CA13 SETD3 ZNF429 RBM14 CCNK MBOAT7 FAHD1 NF2 CKAP2 SBF2 VCP TOB2 CHKA TRAF3IP2-AS1 FASN ARL15
RNF187 YPEL2 ASXL1 IFI27 N4BP2 KMT2C NEMP1 MXD4 COMT TTC8 PTPN4 GNAI2 ADGRL1 HMGCS1 HNRNPH2 POLL TM2D2 MIR3175 STX12 HNRNPA1 IFT57 ALDH6A1 ATG9A CAPS2 TEX11
PKM IDI1 LTBP4 AHI1 PCF11 PRPSAP2 CAPSL SESN3 PSAT1 NUMA1 ZNF20 RHOQ MYL6 GRIK5 H1-10 NUP42 FOXA1 RAB40B YWHAZ PER2 LOC100507373 SLC25A36 HLA-H NCAPD3 DDIT4
ELP4 ARVCF GMPPB RSPH1 MR1 CBX5 LOC100129917 ACTR1B SYVN1 WBP1 HMGCR NMRK1 LENG1 INPP5J ZNF253 SUOX CEP164 SLC30A1 GIPC1 DOLPP1 HYKK UBTD2 TXNRD2 SOX12 BTN3A2
CSNK1D ZSCAN31 DNASE2 USP3 DCP2 DNAJC1 PPWD1 TOMM40 GRPEL1

Gene list: RFX5_ENCODE
